Spasmus nutans
Homo sapiens, Human Phenotype Ontology gene annotations

The combination of pendular nystagmus, head nodding, and torticollis.

Identifier: HP:0010533
Parent terms: is a Pendular nystagmus

Genes with this phenotype in their diseases (1):
- SCN1A (sodium voltage-gated channel alpha subunit 1): developmental and epileptic encephalopathy 6B (OMIM:619317, 1/9)
